microRNA set: AADN04023227.1
Species: Gallus gallus
Database: miEAA, miRBase Chromosomes mature

microRNAs (2):
- gga-miR-12292-5p
- gga-miR-12292-3p
